Clostridium butyricum: curated Gene Ontology annotations
Source: UniProt-GOA
Evidence codes: EXP inferred from experiment; IDA direct assay; ISS sequence or structural similarity

symbiont-mediated suppression of host exocytosis (biological process, GO:0141157)
- P30995 (Botulinum neurotoxin type E): involved in, EXP PMID:17185412

extracellular region (cellular component, GO:0005576)
- P30995: located in, ISS

glycosyltransferase activity (molecular function, GO:0016757)
- malQ (4-alpha-glucanotransferase): enables, IDA PMID:9353929

metalloendopeptidase activity (molecular function, GO:0004222)
- P30995: enables, ISS
